# low-density lipoprotein particle remodeling

Organism: Mus musculus
Source: Gene Ontology annotations
Aspect: biological process
Evidence codes: IDA direct assay; IEA electronic annotation; IMP mutant phenotype; ISO sequence orthology; ISS sequence or structural similarity

The acquisition, loss or modification of a protein or lipid within a low-density lipoprotein particle, including the hydrolysis of triglyceride by hepatic lipase, with the subsequent loss of free fatty acid, and the transfer of cholesterol esters from LDL to a triglyceride-rich lipoprotein particle by cholesteryl ester transfer protein (CETP), with the simultaneous transfer of triglyceride to LDL.

Genes annotated directly (8):
- Abcg1 (ATP binding cassette subfamily G member 1): involved in, IMP PMID:16556852
- Apoe (apolipoprotein E): involved in, IMP PMID:15654758
- Lipc (lipase C, hepatic type): involved in, ISO; IEA
- Mttp (microsomal triglyceride transfer protein): acts upstream of or within, IDA (occurs in liver) PMID:27471003
- Pla2g12b (phospholipase A2, group XIIB): acts upstream of or within, IDA (occurs in liver) PMID:27471003
- Pla2g2e (phospholipase A2, group IIE): acts upstream of or within, IMP PMID:24910243
- Pla2g3 (phospholipase A2, group III): involved in, ISS; IEA; ISO
- Pla2g5 (phospholipase A2, group V): acts upstream of or within, IMP PMID:24910243 | involved in, IDA PMID:14962950

Genes annotated directly: involved in, IEA; ISO (5):
Apob Apoa2 Pla2g10 Mpo Pla2g7

Identifier: GO:0034374
Synonyms: LDL remodeling; LDL remodelling; low-density lipoprotein particle remodelling
Parent terms: is a plasma lipoprotein particle remodeling
